# protein kinase binding (GO:0019901) (part 1 of 2)

Organism: Homo sapiens
Source: miEAA, GO Annotations indirect mature

microRNAs (2269):
hsa-miR-4790-3p hsa-miR-381-5p hsa-miR-6846-3p hsa-miR-4279 hsa-miR-4722-5p hsa-miR-764 hsa-miR-374a-5p hsa-miR-4711-3p hsa-miR-4325 hsa-miR-3605-5p hsa-miR-30d-5p hsa-miR-762 hsa-miR-6795-3p hsa-miR-6783-5p hsa-miR-4703-5p hsa-miR-1237-5p hsa-miR-675-3p hsa-miR-766-5p hsa-miR-6764-5p hsa-miR-6823-3p hsa-miR-4296 hsa-miR-7847-3p hsa-miR-4642 hsa-miR-376b-3p hsa-miR-133a-3p
hsa-miR-1292-5p hsa-miR-601 hsa-miR-424-3p hsa-miR-196b-5p hsa-miR-362-3p hsa-miR-3977 hsa-miR-6742-5p hsa-miR-6132 hsa-miR-548as-5p hsa-miR-572 hsa-miR-542-3p hsa-miR-6502-3p hsa-miR-1304-3p hsa-miR-155-3p hsa-miR-512-5p hsa-miR-6838-3p hsa-miR-559 hsa-miR-4483 hsa-miR-587 hsa-miR-4485-5p hsa-miR-217-5p hsa-miR-8073 hsa-miR-224-5p hsa-miR-6740-3p hsa-miR-3617-3p
hsa-miR-3621 hsa-miR-146b-3p hsa-miR-4512 hsa-miR-6131 hsa-miR-1203 hsa-miR-219b-5p hsa-miR-7161-3p hsa-miR-103b hsa-miR-6822-3p hsa-miR-520h hsa-miR-4789-5p hsa-miR-3183 hsa-miR-3937 hsa-miR-8087 hsa-miR-3650 hsa-miR-92a-1-5p hsa-miR-3158-5p hsa-miR-1260a hsa-miR-5196-3p hsa-miR-4722-3p hsa-miR-4436b-3p hsa-miR-6089 hsa-miR-32-5p hsa-miR-6860 hsa-miR-216b-5p
hsa-miR-6794-3p hsa-miR-4708-5p hsa-miR-6754-3p hsa-miR-6068 hsa-miR-3151-3p hsa-miR-370-5p hsa-miR-6828-5p hsa-miR-504-3p hsa-miR-7162-3p hsa-miR-6862-3p hsa-miR-769-3p hsa-miR-19a-3p hsa-miR-3613-3p hsa-miR-517-5p hsa-miR-6772-5p hsa-miR-924 hsa-miR-6511b-5p hsa-miR-4690-5p hsa-miR-6512-3p hsa-miR-544b hsa-miR-6861-3p hsa-miR-421 hsa-miR-4643 hsa-miR-1238-5p hsa-miR-361-3p
hsa-miR-30b-3p hsa-miR-513c-3p hsa-miR-191-5p hsa-miR-4800-3p hsa-miR-5706 hsa-miR-6737-3p hsa-miR-548ak hsa-miR-1248 hsa-miR-4649-3p hsa-miR-654-3p hsa-miR-497-5p hsa-miR-3175 hsa-miR-4330 hsa-miR-3689d hsa-miR-3160-5p hsa-miR-4768-3p hsa-miR-4517 hsa-miR-378i hsa-miR-5189-3p hsa-miR-199a-3p hsa-miR-4709-5p hsa-miR-4690-3p hsa-miR-6751-3p hsa-miR-3179 hsa-miR-4439
hsa-miR-4695-3p hsa-miR-6811-5p hsa-miR-181b-5p hsa-miR-5571-5p hsa-miR-4487 hsa-miR-133b hsa-miR-146a-3p hsa-miR-214-5p hsa-let-7f-1-3p hsa-miR-6505-5p hsa-miR-6895-3p hsa-miR-6857-5p hsa-miR-6755-3p hsa-miR-6839-5p hsa-miR-4764-3p hsa-miR-5680 hsa-miR-371b-5p hsa-miR-6782-3p hsa-miR-136-5p hsa-miR-328-5p hsa-miR-25-3p hsa-miR-7704 hsa-miR-574-3p hsa-miR-4802-3p hsa-miR-1910-5p
hsa-miR-548x-3p hsa-miR-4648 hsa-miR-4650-5p hsa-miR-8075 hsa-miR-510-3p hsa-miR-3606-5p hsa-miR-5197-5p hsa-miR-4656 hsa-miR-185-3p hsa-miR-195-3p hsa-miR-6752-5p hsa-miR-4520-3p hsa-miR-4515 hsa-miR-548t-3p hsa-miR-642a-3p hsa-miR-526b-5p hsa-miR-452-5p hsa-miR-874-3p hsa-miR-6737-5p hsa-miR-3910 hsa-miR-1233-3p hsa-miR-4507 hsa-miR-4510 hsa-miR-3975 hsa-miR-3973
hsa-miR-9500 hsa-miR-101-5p hsa-miR-550a-5p hsa-miR-1537-5p hsa-miR-7845-5p hsa-miR-3196 hsa-miR-4774-3p hsa-miR-576-3p hsa-miR-618 hsa-miR-582-5p hsa-miR-2278 hsa-miR-6069 hsa-miR-4742-5p hsa-miR-545-3p hsa-miR-6777-3p hsa-miR-4717-5p hsa-miR-4271 hsa-miR-4749-3p hsa-miR-1200 hsa-miR-4723-3p hsa-miR-5687 hsa-miR-302a-3p hsa-miR-6830-5p hsa-miR-3972 hsa-miR-2392
hsa-miR-31-3p hsa-miR-219a-2-3p hsa-miR-520f-3p hsa-miR-885-3p hsa-miR-2682-5p hsa-miR-4763-5p hsa-miR-216a-5p hsa-miR-4712-3p hsa-miR-4670-5p hsa-miR-129-5p hsa-miR-6869-3p hsa-miR-3140-5p hsa-miR-301b-3p hsa-miR-619-5p hsa-miR-3150a-3p hsa-miR-4716-5p hsa-miR-1304-5p hsa-miR-208a-3p hsa-miR-1255a hsa-miR-18a-3p hsa-miR-4453 hsa-miR-561-3p hsa-miR-485-5p hsa-miR-23b-3p hsa-miR-548p
hsa-miR-6829-5p hsa-miR-384 hsa-miR-1185-1-3p hsa-miR-542-5p hsa-miR-3925-3p hsa-miR-3670 hsa-miR-6780a-5p hsa-miR-548f-5p hsa-miR-20b-5p hsa-miR-513c-5p hsa-miR-7843-3p hsa-miR-586 hsa-miR-320c hsa-miR-4514 hsa-miR-5581-5p hsa-miR-4640-3p hsa-miR-516b-5p hsa-miR-4326 hsa-miR-498-5p hsa-miR-658 hsa-miR-937-3p hsa-miR-4633-3p hsa-miR-296-3p hsa-miR-181a-5p hsa-miR-4524b-3p
hsa-miR-4645-5p hsa-miR-1295b-3p hsa-miR-4750-3p hsa-miR-5583-3p hsa-miR-3180-5p hsa-miR-129-1-3p hsa-miR-4742-3p hsa-miR-6804-3p hsa-miR-15a-5p hsa-miR-4758-3p hsa-miR-1253 hsa-miR-3662 hsa-miR-4523 hsa-miR-183-3p hsa-miR-4782-5p hsa-miR-548aa hsa-miR-148b-5p hsa-miR-6802-3p hsa-miR-4653-5p hsa-miR-4691-5p hsa-miR-6805-3p hsa-miR-4421 hsa-miR-2117 hsa-miR-27a-5p hsa-miR-4677-5p
hsa-miR-125b-1-3p hsa-miR-92b-3p hsa-miR-5588-3p hsa-miR-5011-5p hsa-miR-25-5p hsa-miR-7155-5p hsa-miR-8058 hsa-miR-200a-5p hsa-miR-539-5p hsa-miR-6509-3p hsa-miR-143-5p hsa-miR-6834-3p hsa-miR-6805-5p hsa-miR-1908-5p hsa-miR-202-3p hsa-miR-8076 hsa-miR-4672 hsa-miR-6867-5p hsa-miR-6085 hsa-miR-432-5p hsa-miR-887-5p hsa-miR-4769-3p hsa-miR-3074-3p hsa-miR-6841-3p hsa-miR-105-5p
hsa-miR-1261 hsa-miR-147a hsa-miR-5008-3p hsa-miR-4524a-5p hsa-miR-6817-5p hsa-miR-1237-3p hsa-miR-29c-3p hsa-miR-6865-5p hsa-miR-5000-5p hsa-miR-3064-3p hsa-miR-4428 hsa-miR-34a-3p hsa-miR-6794-5p hsa-miR-6758-5p hsa-miR-7150 hsa-miR-4641 hsa-miR-4469 hsa-miR-3926 hsa-miR-125b-5p hsa-let-7a-5p hsa-miR-6891-3p hsa-miR-5047 hsa-miR-4452 hsa-miR-16-2-3p hsa-miR-3611
hsa-miR-4776-3p hsa-miR-6807-3p hsa-miR-4711-5p hsa-miR-6837-3p hsa-miR-141-3p hsa-miR-4786-5p hsa-miR-6878-3p hsa-miR-4256 hsa-miR-5700 hsa-miR-4738-3p hsa-miR-1233-5p hsa-miR-548w hsa-miR-3682-3p hsa-miR-6719-3p hsa-miR-3907 hsa-miR-519c-3p hsa-miR-19b-1-5p hsa-miR-651-3p hsa-miR-4682 hsa-miR-605-5p hsa-miR-6817-3p hsa-miR-4295 hsa-miR-450a-1-3p hsa-miR-621 hsa-miR-206
hsa-miR-4503 hsa-miR-3936 hsa-miR-1-3p hsa-miR-6887-3p hsa-miR-6771-3p hsa-miR-4704-3p hsa-miR-337-3p hsa-miR-6840-3p hsa-miR-107 hsa-miR-15b-3p hsa-miR-4786-3p hsa-miR-1256 hsa-miR-4525 hsa-miR-500b-5p hsa-miR-3614-5p hsa-miR-518c-5p hsa-miR-4488 hsa-miR-7-2-3p hsa-miR-192-5p hsa-miR-492 hsa-miR-122b-5p hsa-miR-1587 hsa-miR-1322 hsa-miR-4470 hsa-miR-1197
hsa-miR-5682 hsa-miR-1228-3p hsa-miR-5001-3p hsa-miR-1228-5p hsa-miR-518d-5p hsa-miR-4735-3p hsa-miR-196b-3p hsa-miR-1306-5p hsa-miR-6763-3p hsa-miR-3689c hsa-miR-3160-3p hsa-miR-499a-5p hsa-miR-6752-3p hsa-miR-892c-3p hsa-miR-6792-3p hsa-miR-4524b-5p hsa-miR-4795-5p hsa-miR-4446-5p hsa-miR-3692-3p hsa-miR-4776-5p hsa-miR-6887-5p hsa-miR-3927-3p hsa-miR-6749-5p hsa-miR-6736-3p hsa-miR-6749-3p
hsa-miR-6718-5p hsa-miR-4697-5p hsa-miR-103a-2-5p hsa-miR-6846-5p hsa-miR-7112-3p hsa-miR-4309 hsa-miR-329-5p hsa-miR-543 hsa-miR-126-3p hsa-miR-4728-3p hsa-miR-493-3p hsa-miR-548o-5p hsa-miR-1912-3p hsa-miR-3714 hsa-miR-6859-3p hsa-miR-6728-3p hsa-miR-3622a-5p hsa-let-7c-5p hsa-miR-3919 hsa-miR-4680-5p hsa-miR-585-3p hsa-miR-4465 hsa-miR-4654 hsa-miR-4685-5p hsa-miR-381-3p
hsa-miR-208a-5p hsa-miR-6867-3p hsa-miR-3198 hsa-miR-548aq-3p hsa-miR-374b-5p hsa-miR-4651 hsa-miR-889-5p hsa-miR-5691 hsa-miR-3691-3p hsa-miR-485-3p hsa-miR-148a-5p hsa-miR-4747-3p hsa-miR-487a-3p hsa-miR-370-3p hsa-miR-99b-3p hsa-miR-525-5p hsa-miR-92a-2-5p hsa-miR-302d-5p hsa-miR-8055 hsa-miR-4457 hsa-miR-4729 hsa-miR-8082 hsa-miR-519e-5p hsa-miR-7153-5p hsa-miR-6799-5p
hsa-miR-6761-5p hsa-miR-4317 hsa-miR-29b-1-5p hsa-miR-4794 hsa-miR-937-5p hsa-miR-6820-3p hsa-miR-146a-5p hsa-miR-216b-3p hsa-miR-96-3p hsa-miR-4718 hsa-miR-3155a hsa-miR-4777-3p hsa-miR-647 hsa-miR-8063 hsa-miR-935 hsa-miR-1295a hsa-miR-3202 hsa-miR-8085 hsa-miR-30a-3p hsa-miR-6864-3p hsa-miR-144-3p hsa-miR-6816-5p hsa-miR-4657 hsa-miR-6825-5p hsa-miR-6868-3p
hsa-miR-7850-5p hsa-miR-6500-5p hsa-miR-5010-3p hsa-miR-581 hsa-miR-4292 hsa-miR-4693-3p hsa-miR-188-3p hsa-miR-1321 hsa-miR-6741-3p hsa-miR-562 hsa-miR-1269b hsa-miR-506-5p hsa-miR-154-5p hsa-miR-548ac hsa-miR-8068 hsa-miR-6806-5p hsa-miR-656-5p hsa-miR-342-3p hsa-miR-5004-3p hsa-miR-3646 hsa-miR-1275 hsa-miR-1972 hsa-miR-125b-2-3p hsa-miR-3130-3p hsa-miR-331-5p
hsa-miR-24-2-5p hsa-miR-26a-5p hsa-miR-6088 hsa-miR-6720-3p hsa-miR-3136-3p hsa-miR-6834-5p hsa-miR-6804-5p hsa-miR-588 hsa-miR-5089-3p hsa-miR-222-5p hsa-miR-3667-3p hsa-miR-106a-3p hsa-miR-18a-5p hsa-miR-516b-3p hsa-miR-4755-3p hsa-miR-7849-3p hsa-miR-4695-5p hsa-miR-203b-5p hsa-miR-4767 hsa-miR-4676-3p hsa-miR-3074-5p hsa-miR-424-5p hsa-miR-500a-3p hsa-miR-6126 hsa-miR-150-5p
hsa-miR-4685-3p hsa-miR-4306 hsa-miR-4519 hsa-miR-885-5p hsa-miR-6134 hsa-miR-6732-3p hsa-miR-4423-5p hsa-miR-6886-3p hsa-miR-2467-5p hsa-miR-3184-5p hsa-miR-375-3p hsa-miR-520d-3p hsa-miR-6836-3p hsa-miR-5694 hsa-miR-34a-5p hsa-miR-6874-5p hsa-miR-7851-3p hsa-miR-557 hsa-miR-4278 hsa-miR-548c-3p hsa-miR-552-3p hsa-miR-5683 hsa-miR-4263 hsa-miR-26a-2-3p hsa-miR-7112-5p
hsa-miR-4463 hsa-miR-4277 hsa-miR-4660 hsa-miR-1269a hsa-miR-125a-5p hsa-miR-155-5p hsa-miR-6871-3p hsa-miR-330-5p hsa-miR-2116-5p hsa-miR-127-5p hsa-miR-7159-3p hsa-miR-3689a-3p hsa-miR-6856-5p hsa-miR-1252-3p hsa-miR-3942-5p hsa-miR-486-3p hsa-miR-1257 hsa-miR-6810-3p hsa-miR-668-5p hsa-miR-6816-3p hsa-miR-3157-3p hsa-miR-4764-5p hsa-miR-448 hsa-miR-296-5p hsa-miR-138-5p
hsa-miR-6722-3p hsa-miR-141-5p hsa-miR-95-3p hsa-miR-6783-3p hsa-let-7d-5p hsa-miR-1273h-3p hsa-miR-4713-5p hsa-miR-5582-5p hsa-miR-7974 hsa-miR-548o-3p hsa-miR-1266-5p hsa-miR-184 hsa-miR-4700-3p hsa-miR-4299 hsa-miR-653-5p hsa-miR-655-3p hsa-miR-4521 hsa-miR-548au-3p hsa-miR-556-5p hsa-miR-616-3p hsa-miR-212-5p hsa-miR-548a-5p hsa-miR-500a-5p hsa-miR-194-3p hsa-miR-3180
hsa-miR-4743-5p hsa-miR-3120-3p hsa-miR-5186 hsa-miR-570-5p hsa-miR-4293 hsa-miR-378j hsa-miR-5586-3p hsa-miR-215-3p hsa-miR-652-3p hsa-miR-6874-3p hsa-miR-514a-3p hsa-miR-5093 hsa-miR-449a hsa-miR-6855-5p hsa-miR-548ah-3p hsa-miR-6830-3p hsa-miR-365b-3p hsa-miR-372-5p hsa-miR-3192-3p hsa-miR-2277-3p hsa-miR-382-3p hsa-miR-875-3p hsa-miR-4793-5p hsa-miR-31-5p hsa-miR-635
hsa-miR-6791-5p hsa-miR-4677-3p hsa-miR-663a hsa-miR-6072 hsa-miR-452-3p hsa-miR-4667-5p hsa-miR-4327 hsa-miR-6786-5p hsa-miR-767-3p hsa-miR-1250-3p hsa-miR-2681-5p hsa-miR-3145-5p hsa-miR-6759-3p hsa-let-7c-3p hsa-miR-193b-3p hsa-miR-4313 hsa-miR-661 hsa-miR-769-5p hsa-miR-548ao-3p hsa-miR-4522 hsa-miR-939-3p hsa-miR-4451 hsa-miR-548e-3p hsa-miR-5581-3p hsa-miR-5681a
hsa-miR-10a-3p hsa-miR-708-5p hsa-miR-6883-3p hsa-miR-101-3p hsa-miR-4726-5p hsa-miR-1227-5p hsa-miR-4647 hsa-miR-99b-5p hsa-miR-4739 hsa-miR-938 hsa-miR-4482-5p hsa-miR-6505-3p hsa-miR-6824-3p hsa-miR-3688-5p hsa-miR-3619-3p hsa-miR-148b-3p hsa-miR-134-3p hsa-miR-4791 hsa-miR-383-3p hsa-miR-630 hsa-miR-636 hsa-miR-645 hsa-miR-548ay-3p hsa-miR-1914-3p hsa-miR-5187-5p
hsa-miR-6888-3p hsa-miR-6513-5p hsa-miR-5008-5p hsa-miR-6838-5p hsa-miR-548az-5p hsa-miR-4526 hsa-miR-3685 hsa-miR-2861 hsa-miR-188-5p hsa-miR-1180-5p hsa-miR-4495 hsa-miR-4715-3p hsa-miR-548am-3p hsa-miR-4762-3p hsa-miR-6782-5p hsa-miR-28-3p hsa-miR-6762-3p hsa-miR-146b-5p hsa-miR-4723-5p hsa-miR-128-3p hsa-miR-3686 hsa-miR-3916 hsa-miR-4671-3p hsa-miR-3690 hsa-miR-6884-5p
hsa-miR-1303 hsa-miR-6074 hsa-miR-548i hsa-miR-34c-5p hsa-miR-6766-5p hsa-miR-4473 hsa-miR-671-5p hsa-miR-3129-3p hsa-miR-577 hsa-miR-6848-5p hsa-miR-4760-3p hsa-miR-6722-5p hsa-miR-4282 hsa-miR-3929 hsa-miR-4433a-5p hsa-miR-205-5p hsa-miR-6784-3p hsa-miR-374a-3p hsa-miR-4418 hsa-miR-6778-5p hsa-miR-2114-5p hsa-miR-3918 hsa-miR-4670-3p hsa-miR-548n hsa-miR-6877-5p
hsa-miR-6715b-3p hsa-miR-5695 hsa-miR-1178-3p hsa-miR-6848-3p hsa-miR-642b-3p hsa-miR-4797-3p hsa-miR-135b-5p hsa-miR-548f-3p hsa-miR-6130 hsa-miR-625-5p hsa-miR-6889-3p hsa-miR-200a-3p hsa-miR-6884-3p hsa-miR-7113-5p hsa-miR-6744-5p hsa-miR-4529-5p hsa-miR-26b-3p hsa-miR-1281 hsa-miR-5587-5p hsa-miR-4255 hsa-miR-4297 hsa-miR-1911-3p hsa-miR-4666a-5p hsa-miR-4474-5p hsa-miR-6789-5p
hsa-miR-3689a-5p hsa-miR-6831-5p hsa-miR-3130-5p hsa-miR-5583-5p hsa-miR-137-3p hsa-miR-6516-5p hsa-miR-4778-3p hsa-miR-6799-3p hsa-miR-7152-5p hsa-miR-22-5p hsa-miR-199a-5p hsa-miR-1539 hsa-miR-1277-5p hsa-miR-6777-5p hsa-miR-5089-5p hsa-miR-5585-5p hsa-miR-4710 hsa-miR-3675-3p hsa-miR-490-3p hsa-miR-3620-5p hsa-miR-3614-3p hsa-miR-455-5p hsa-miR-323b-3p hsa-miR-659-5p hsa-miR-4260
hsa-miR-1224-3p hsa-miR-99a-3p hsa-miR-5580-5p hsa-miR-7846-3p hsa-miR-6735-5p hsa-miR-4709-3p hsa-miR-548ar-5p hsa-miR-6774-5p hsa-miR-608 hsa-miR-4638-3p hsa-miR-451b hsa-miR-369-3p hsa-miR-4312 hsa-miR-4427 hsa-miR-6753-3p hsa-miR-6501-5p hsa-miR-152-3p hsa-miR-3681-3p hsa-miR-5584-5p hsa-miR-505-5p hsa-miR-367-3p hsa-miR-514b-5p hsa-miR-6768-3p hsa-miR-4310 hsa-miR-5197-3p
hsa-miR-4692 hsa-miR-6812-5p hsa-miR-6756-5p hsa-miR-1225-3p hsa-miR-3657 hsa-miR-3606-3p hsa-miR-6842-3p hsa-miR-1291 hsa-miR-548d-3p hsa-miR-922 hsa-miR-874-5p hsa-miR-1202 hsa-miR-6721-5p hsa-miR-4775 hsa-miR-300 hsa-miR-4645-3p hsa-miR-552-5p hsa-miR-3121-5p hsa-miR-483-5p hsa-miR-6760-3p hsa-miR-6792-5p hsa-miR-1909-5p hsa-miR-3151-5p hsa-miR-17-5p hsa-miR-18b-5p
hsa-miR-331-3p hsa-miR-6801-5p hsa-miR-301a-3p hsa-miR-8084 hsa-miR-551b-5p hsa-miR-4462 hsa-miR-221-3p hsa-miR-6771-5p hsa-miR-609 hsa-miR-3935 hsa-miR-33b-3p hsa-miR-5001-5p hsa-miR-8078 hsa-miR-3938 hsa-miR-8064 hsa-miR-515-3p hsa-miR-297 hsa-miR-548ad-3p hsa-miR-6842-5p hsa-miR-3680-3p hsa-miR-3927-5p hsa-miR-3180-3p hsa-miR-6809-5p hsa-miR-3689f hsa-miR-510-5p
hsa-miR-130b-3p hsa-miR-339-5p hsa-miR-7703 hsa-miR-494-3p hsa-miR-513b-3p hsa-miR-4505 hsa-miR-301b-5p hsa-miR-6879-5p hsa-miR-3191-5p hsa-miR-4756-3p hsa-let-7b-5p hsa-miR-95-5p hsa-miR-548at-3p hsa-miR-1183 hsa-miR-4257 hsa-miR-4424 hsa-miR-888-3p hsa-miR-203a-5p hsa-miR-6814-3p hsa-miR-4783-5p hsa-miR-610 hsa-miR-4323 hsa-miR-4646-5p hsa-miR-1470 hsa-miR-1294
hsa-miR-4464 hsa-miR-149-5p hsa-miR-4789-3p hsa-miR-3135a hsa-miR-4650-3p hsa-miR-361-5p hsa-miR-3940-5p hsa-miR-936 hsa-miR-4443 hsa-miR-374b-3p hsa-miR-6504-3p hsa-miR-1343-3p hsa-miR-548ba hsa-miR-4499 hsa-miR-1229-5p hsa-miR-3182 hsa-miR-6743-5p hsa-miR-519d-5p hsa-miR-4665-5p hsa-miR-4728-5p hsa-miR-362-5p hsa-miR-3529-3p hsa-miR-4436a hsa-miR-4496 hsa-miR-4284
hsa-miR-5690 hsa-miR-4674 hsa-miR-508-5p hsa-miR-203b-3p hsa-miR-7109-5p hsa-miR-132-3p hsa-miR-6773-5p hsa-miR-6756-3p hsa-miR-3065-5p hsa-miR-20a-5p hsa-miR-3135b hsa-miR-4698 hsa-miR-7515 hsa-miR-7107-5p hsa-miR-502-5p hsa-miR-591 hsa-miR-3186-3p hsa-miR-4696 hsa-miR-1238-3p hsa-miR-4437 hsa-miR-629-3p hsa-miR-6734-5p hsa-miR-6717-5p hsa-miR-326 hsa-miR-5590-3p
hsa-miR-5002-5p hsa-miR-7162-5p hsa-miR-153-5p hsa-miR-4276 hsa-miR-513a-5p hsa-miR-1185-5p hsa-miR-6839-3p hsa-miR-758-5p hsa-miR-4751 hsa-miR-4724-5p hsa-miR-106b-5p hsa-miR-4740-5p hsa-miR-3616-5p hsa-miR-4795-3p hsa-miR-455-3p hsa-miR-665 hsa-miR-4684-5p hsa-miR-106b-3p hsa-miR-1285-3p hsa-miR-4714-5p hsa-miR-548ax hsa-miR-1279 hsa-miR-410-3p hsa-miR-5088-3p hsa-miR-30d-3p
hsa-miR-548c-5p hsa-miR-760 hsa-miR-548l hsa-miR-340-5p hsa-miR-7-5p hsa-miR-122-5p hsa-miR-6824-5p hsa-miR-1206 hsa-miR-890 hsa-miR-590-5p hsa-miR-6730-5p hsa-miR-27b-5p hsa-miR-3909 hsa-miR-3126-5p hsa-miR-6759-5p hsa-miR-1292-3p hsa-miR-4763-3p hsa-miR-335-3p hsa-miR-5692b hsa-miR-4486 hsa-miR-877-5p hsa-miR-3941 hsa-miR-7107-3p hsa-miR-564 hsa-miR-1301-5p
hsa-miR-373-5p hsa-miR-1245a hsa-miR-153-3p hsa-miR-2355-3p hsa-miR-425-3p hsa-miR-548ay-5p hsa-miR-4283 hsa-miR-219b-3p hsa-miR-9-5p hsa-miR-4449 hsa-miR-5693 hsa-miR-3664-5p hsa-miR-203a-3p hsa-miR-3664-3p hsa-miR-6740-5p hsa-miR-605-3p hsa-miR-6720-5p hsa-miR-4999-3p hsa-miR-6847-5p hsa-miR-6847-3p hsa-miR-99a-5p hsa-miR-3674 hsa-miR-2110 hsa-miR-1252-5p hsa-miR-6510-3p
hsa-miR-642a-5p hsa-miR-19b-2-5p hsa-miR-6768-5p hsa-miR-585-5p hsa-miR-520c-3p hsa-miR-5699-5p hsa-miR-5087 hsa-miR-6758-3p hsa-miR-4705 hsa-miR-100-3p hsa-miR-802 hsa-miR-6798-3p hsa-miR-325 hsa-miR-3156-5p hsa-miR-8077 hsa-miR-7852-3p hsa-miR-6501-3p hsa-miR-4735-5p hsa-miR-2355-5p hsa-miR-548d-5p hsa-miR-128-2-5p hsa-miR-1276 hsa-miR-4635 hsa-miR-520g-3p hsa-miR-6801-3p
hsa-miR-6726-5p hsa-miR-6750-5p hsa-miR-646 hsa-miR-6833-5p hsa-miR-5701 hsa-miR-943 hsa-miR-190b-5p hsa-miR-1245b-3p hsa-miR-6778-3p hsa-miR-4999-5p hsa-miR-876-5p hsa-miR-5787 hsa-miR-6875-3p hsa-miR-6735-3p hsa-miR-548v hsa-miR-6763-5p hsa-miR-142-3p hsa-miR-6797-5p hsa-miR-580-5p hsa-miR-6833-3p hsa-miR-3138 hsa-miR-27a-3p hsa-miR-34c-3p hsa-miR-4477a hsa-miR-6127
hsa-miR-32-3p hsa-miR-550a-3p hsa-miR-502-3p hsa-miR-4787-5p hsa-miR-664a-5p hsa-miR-5587-3p hsa-miR-4498 hsa-miR-5698 hsa-miR-3170 hsa-miR-3169 hsa-miR-6770-3p hsa-miR-525-3p hsa-miR-200c-5p hsa-miR-548av-5p hsa-miR-4748 hsa-miR-664b-3p hsa-miR-6780b-5p hsa-miR-4731-3p hsa-miR-8052 hsa-miR-129-2-3p hsa-miR-302e hsa-miR-944 hsa-miR-320d hsa-miR-7110-3p hsa-miR-1181
hsa-miR-3142 hsa-miR-4539 hsa-miR-495-5p hsa-miR-24-3p hsa-miR-30c-1-3p hsa-miR-3129-5p hsa-miR-6772-3p hsa-miR-224-3p hsa-miR-6858-3p hsa-miR-514a-5p hsa-miR-379-3p hsa-miR-4747-5p hsa-miR-4254 hsa-miR-3939 hsa-miR-3529-5p hsa-miR-1208 hsa-miR-1296-5p hsa-miR-3691-5p hsa-miR-3622b-5p hsa-miR-210-3p hsa-miR-215-5p hsa-miR-6849-3p hsa-miR-4706 hsa-miR-6724-5p hsa-miR-6734-3p
hsa-miR-1973 hsa-miR-302c-3p hsa-miR-4533 hsa-miR-21-5p hsa-miR-125a-3p hsa-miR-3914 hsa-miR-3943 hsa-miR-3148 hsa-miR-3616-3p hsa-miR-3671 hsa-miR-30b-5p hsa-miR-5684 hsa-miR-411-3p hsa-miR-5004-5p hsa-miR-29b-3p hsa-miR-199b-5p hsa-miR-6872-5p hsa-miR-3612 hsa-miR-373-3p hsa-miR-4725-3p hsa-miR-2052 hsa-miR-1255b-2-3p hsa-miR-3672 hsa-miR-10b-5p hsa-miR-6509-5p
hsa-miR-613 hsa-miR-5685 hsa-miR-6753-5p hsa-miR-642b-5p hsa-miR-3164 hsa-let-7e-5p hsa-miR-4303 hsa-miR-3178 hsa-miR-548as-3p hsa-miR-3136-5p hsa-miR-7976 hsa-miR-1199-5p hsa-miR-3163 hsa-miR-3663-5p hsa-miR-191-3p hsa-miR-575 hsa-miR-4273 hsa-miR-6832-5p hsa-miR-449b-5p hsa-miR-183-5p hsa-miR-3174 hsa-miR-450b-3p hsa-miR-320a-3p hsa-miR-767-5p hsa-miR-888-5p
